SLC12A4 (Homo sapiens): relations recorded in curated interaction databases

SLC12A4 interacts with ABCA2 (BioGRID) [PMID 33961781]; AGRN (BioGRID) [PMID 29872149]; AMHR2 (BioGRID) [PMID 33961781]; AP3M1 (IntAct/BioGRID) [PMID 32296183]; APEX1 (BioGRID) [PMID 28986522]; ARF6 (BioGRID) [PMID 34079125]; ATF7IP (BIND/IntAct/HPRD) [PMID 15231748]; ATG16L1 (BioGRID) [PMID 37689310]; BET1 (IntAct/BioGRID) [PMID 29568061]; C3orf52 (BioGRID) [PMID 33961781]; CD55 (BioGRID) [PMID 22939629]; CDC42 (BioGRID) [PMID 31871319]; CGAS (BioGRID) [PMID 30471916]; CHRNA7 (BioGRID) [PMID 33961781]; CHRND (IntAct/BioGRID) [PMID 28514442, 33961781]; CLGN (BioGRID) [PMID 33961781]; CLRN2 (BioGRID) [PMID 33961781]; CNFN (IntAct/BioGRID) [PMID 32296183]; CX3CL1 (BioGRID) [PMID 33961781]; CYP19A1 (BioGRID) [PMID 33961781]; CYSRT1 (IntAct/BioGRID) [PMID 32296183]; DIRAS3 (BioGRID) [PMID 34079125]; DPM2 (BioGRID) [PMID 33961781]; EGFR (IntAct) [PMID 34591642]; ENTREP1 (IntAct/BioGRID) [PMID 26186194, 28514442, 33961781].
SLC12A4 interacts with ENTREP3 (IntAct/BioGRID) [PMID 28514442]; FLOT1 (BioGRID) [PMID 22939629]; GJA1 (BioGRID) [PMID 34079125]; GPR21 (IntAct/BioGRID) [PMID 28514442, 33961781]; HNRNPH1 (BioGRID) [PMID 26760575]; HRAS (BioGRID) [PMID 30442766, 30639242]; HSD17B10 (BioGRID) [PMID 26344197]; HSD17B3 (BioGRID) [PMID 33961781]; HSPA8 (BioGRID) [PMID 33961781]; IL17RC (IntAct/BioGRID) [PMID 28514442, 33961781]; ILF3 (BioGRID) [PMID 22939629]; JAGN1 (BioGRID) [PMID 33961781]; KCNE3 (BioGRID) [PMID 33961781]; KCNJ2 (IntAct) [PMID 32541000]; KCNK3 (IntAct) [PMID 36012204]; KCNMB3 (BioGRID) [PMID 33961781]; KRAS (BioGRID) [PMID 30442766, 30639242, 34079125]; KRTAP12-2 (IntAct/BioGRID) [PMID 32296183]; KRTAP19-2 (IntAct/BioGRID) [PMID 32296183]; LAMP2 (BioGRID) [PMID 34079125]; LAMP3 (BioGRID) [PMID 34079125]; LAMTOR1 (BioGRID) [PMID 34079125]; LGALS3 (IntAct/BioGRID) [PMID 26186194, 28514442, 33961781]; LGALS8 (IntAct/BioGRID) [PMID 26186194, 28514442, 33961781]; LGALS9 (IntAct/BioGRID) [PMID 26186194, 28514442, 33961781].
SLC12A4 interacts with LGALS9B (BioGRID) [PMID 33961781]; LGALS9C (IntAct/BioGRID) [PMID 26186194, 28514442, 33961781]; LYN (BioGRID) [PMID 23503679]; LYPD6 (IntAct/BioGRID) [PMID 26186194, 28514442, 33961781]; MARCHF1 (BioGRID) [PMID 33961781]; MARCHF4 (BioGRID) [PMID 33961781]; MB21D2 (IntAct/BioGRID) [PMID 32296183]; MS4A15 (BioGRID) [PMID 33961781]; MTNR1B (IntAct/BioGRID) [PMID 26514267]; NKAIN1 (BioGRID) [PMID 33961781]; NRAS (BioGRID) [PMID 30442766]; NRN1 (IntAct/BioGRID) [PMID 28514442, 33961781]; OR10H1 (BioGRID) [PMID 33961781]; OR10H2 (BioGRID) [PMID 33961781]; OR10S1 (BioGRID) [PMID 33961781]; OR2G6 (BioGRID) [PMID 33961781]; OR4N2 (BioGRID) [PMID 33961781]; OR52I1 (BioGRID) [PMID 33961781]; OR5L1 (BioGRID) [PMID 33961781]; OR6T1 (BioGRID) [PMID 33961781]; OTULINL (BioGRID) [PMID 31056421]; PCDHA3 (IntAct/BioGRID) [PMID 28514442, 33961781]; PCDHB16 (IntAct/BioGRID) [PMID 28514442]; PCDHGC4 (BioGRID) [PMID 33961781]; PDE2A (BioGRID) [PMID 33087821].
SLC12A4 interacts with PIGH (BioGRID) [PMID 33961781]; PLP2 (BioGRID) [PMID 22939629]; PPM1H (IntAct/BioGRID) [PMID 27880917]; PTH1R (IntAct/BioGRID) [PMID 26186194, 28514442]; RAB11A (BioGRID) [PMID 34079125]; RAB2A (BioGRID) [PMID 34079125]; RAB35 (BioGRID) [PMID 34079125]; RAB4A (BioGRID) [PMID 34079125]; RAB5A (BioGRID) [PMID 34079125]; RAB5C (BioGRID) [PMID 34079125]; RAB6B (BioGRID) [PMID 33961781]; RAB7A (BioGRID) [PMID 34432599]; RAC1 (BioGRID) [PMID 31871319]; RAC2 (BioGRID) [PMID 31871319]; RAC3 (BioGRID) [PMID 31871319]; RHOA (BioGRID) [PMID 31871319]; RHOB (BioGRID) [PMID 31871319]; RHOC (BioGRID) [PMID 31871319]; RHOD (BioGRID) [PMID 31871319]; RHOF (BioGRID) [PMID 31871319]; RHOG (BioGRID) [PMID 31871319]; RHOH (BioGRID) [PMID 31871319]; RHOJ (BioGRID) [PMID 31871319]; RHOQ (BioGRID) [PMID 31871319]; RHOU (BioGRID) [PMID 31871319].
SLC12A4 interacts with RND1 (BioGRID) [PMID 31871319]; RND2 (BioGRID) [PMID 31871319]; RXFP1 (BioGRID) [PMID 33961781]; SLC12A6 (BioGRID) [PMID 33961781]; SLC12A7 (BioGRID) [PMID 33961781]; SLC17A2 (IntAct/BioGRID) [PMID 28514442, 33961781]; SLC31A1 (BioGRID) [PMID 33961781]; SNX27 (BioGRID) [PMID 34315543]; STX6 (BioGRID) [PMID 34079125]; STX7 (BioGRID) [PMID 34079125]; TFRC (BioGRID) [PMID 34709727]; TGOLN2 (IntAct/BioGRID) [PMID 29568061]; TMC4 (BioGRID) [PMID 33961781]; TMEM102 (IntAct/BioGRID) [PMID 32296183]; TMEM17 (IntAct/BioGRID) [PMID 26638075]; TMEM216 (IntAct/BioGRID) [PMID 26638075]; TMEM43 (BioGRID) [PMID 22939629]; TMEM9B (BioGRID) [PMID 33961781]; TNFRSF10A (IntAct/BioGRID) [PMID 28514442, 33961781]; TOP3B (BioGRID) [PMID 35748872]; TP53 (IntAct) [PMID 34591642]; TRIM25 (BioGRID) [PMID 29117863]; TRIM67 (BioGRID) [PMID 36215168]; TTYH1 (BioGRID) [PMID 33961781]; ZDHHC12 (BioGRID) [PMID 33961781].
SLC12A4 interacts with ZNF655 (IntAct/BioGRID) [PMID 32296183]; ZRANB1 (BioGRID) [PMID 35944360].